Organism: Homo sapiens
Source: Harmonizome dataset CCLE Cell Line Gene Expression Profiles
Set type: cell line
Association: gene-cell line associations by differential expression of gene across cell lines
Measurement: gene expression by microarray

High expression (501):
IVL, NWD2, PGLYRP4, ADGRF4, FEM1B, S100A7A, KRTAP8-1, CDKN2B, HES2, LUZP1, PI3, MXD1, KRT16, HHLA1, OR8G2P, ARRDC4, ARHGEF37, TSBP1, IFNA5, ST6GALNAC2, S100A8, NCK1, SEC14L2, CTRC, RHCG,
RNASE7, KRT31, VNN3P, S100A12, SACK1A, TMEM79, DNAJB1, GADD45A, UBE2H, SAT1, IL20RB, MYO1B, WFDC12, S100A9, PGLYRP3, CYB5R1, KPNA4, TICAM1, GARIN3, APP, LINC00475, IGFL1, C1orf74, SPRR2C, KLK7,
KRT6C, FAM181A-AS1, DUOXA1, CTSB, PNLIPRP3, UBAP1, CAMK2A, SERPINB7, ADIRF, CDK7, LOC100129935, SLC52A1, GPR87, PCMTD1, RNF39, MIR22HG, SERPINB4, KRTAP4-5, TREM1, LCE3D, HBEGF, HBP1, PYY2, SLFN5, IRF6,
ZFP36, LGALSL, IL1A, DSG3, HTR3B, DHRS12, CACUL1, DAB2IP, TMPRSS11E, CDSN, ARL8A, DAPP1, KLK9, SERPINB3, APOBEC3A, NDEL1, ITPRIP, KRT15, SLC19A4P, GRN, RAET1E, ATG9B, LOC100505515, GPCPD1, MR1,
A2ML1, PRSS22, UBQLN3, WFDC5, NIPAL4, CCNDBP1, CERS3, MARCO, CD14, MMP12, PPIL6, SERPINA3, LOC441025, VNN1, ALOXE3, CXorf58, VPS4B, ITPKC, TRADD, LOC100286922, HSPBAP1, LYLDT1, LOC400654, TINAGL1, P2RX2,
SAMD9, LMBR1L, ATF3, LOC100505664, LOC285423, HAPSTR1, CYB561A3, IGHE, IL1B, CEACAM19, SERPINB5, LOC100129550, IMPG1, OR10H3, SPRR2A, CLCA4, IL36G, EPX, SACK1C, CALML3, KRT17, LOC647323, FOXO4, SPRR1B, CAB39,
SPINT3, ZNF750, GAST, GH2, DUSP1, SYCN, TBC1D23, ARSI, FOLR3, ATOSB, OR6B1, DKFZP434J0226, ULBP2, XDH, KRT6B, TMEM132A, WNT4, TGM1, TFG, HOXC13, SERPING1, BPIFC, RAB7A, TCP11L2, ZFYVE1,
BPIFB6, SAMD8, KLK5, NOCT, LCN2, PERP, NANOS1, MYO1E, C6orf132, LDAF1, BAG3, SERPINB13, CRCT1, LYPD5, ARHGEF5, SLC49A4, CD300LD-AS1, TMC4, TRAFD1, LOC253044, RNF6, JUNB, PDZK1IP1, SPRR4, ITIH6,
LOC100130452, RIOK3, ZNF117, KLHL2, MYL7, UBC, CST8, CLIP1, TP53AIP1, OPTC, PLD1, SLC31A2, IL13, SOX15, SLPI, PLPPR2, SCGB2B2, ZSCAN4, KLK8, REG1CP, DSC3, KRT75, COXFA4L3, C3, N4BP1,
DEFB1, DUOX1, OPRPN, PCAT6, AK8, B3GNT8, HSD17B1, DUOX2, ZER1, CRYGN, ZNFX1, GAREM1, FBXO42, SRD5A2, TMBIM1, EXOC3L2, MIR205, TMCC1, ENTPD3, ARL10, NFKBIZ, PTK6, SLC9A1, GDPD2, RPAP2,
DEPP1, PCDHA5, TBC1D10A, CELSR2, BCL2L2, FOXR1, SDC4, GJB5, NECTIN1, TYMP, BNC1, LINC00319, ADHFE1, SERINC2, DAPK2, CREG1, SMAD3, TIPARP, SACK1B, KRT6A, TACSTD2, TMPRSS4, IQCF5, GABARAPL3, WASL,
IFNGR1, RTP3, LHPP, ADRB2, LRP11, NDFIP2, SNX16, VPS13D, CAPNS2, UBE2W, PLEKHG3, TNFSF10, CD207, TGM5, IL1RN, TRIM29, LINC00208, HCRTR1, KLC3, C11orf16, CFAP53, TMEM40, RTP4, USP31, S100A14,
NECTIN4, TAS2R1, GUCY2F, LNX2, SNORA61, BAZ2A, ABCA12, SYNGAP1, SH3TC2, ZMYM5, TREM2, NFE2L1, ILRUN, PTAFR, GOLGB1, CCL20, IL17C, KRT14, CLDND1, NUPR1, RIPK4, FAM110C, RAPGEFL1, MORC3, TNFSF11,
ZFAND3, CSTA, HPYR1, TMEM140, PTGES, TLR2, CCDC17, BBX, TSC22D2, PLAC4, IL20, TPSD1, IER2, SPRR2G, LINC02716, LOC145845, SLC10A1, PLA2G4F, TSGA13, MAST4, IER5, MAP3K13, TENT5B, MMP25, OR10A5,
PAQR7, NLRP10, ULK1, HSPB3, PDZD7, SLC12A6, PRR32, LOC148696, TACR2, CCR4, FZD6, SBSN, OR5I1, FOSB, ZBTB22, EMP1, LINC01587, IQUB, LOC286149, ADAMTSL4, HSD17B6, HMX1, HSPA1A, TRARG1, SMCP,
CALML6, CES4A, GABRP, PTPN12, ABCB11, KPNA1, FAXDC2, DQX1, CARD14, SNTN, ATG14, KLF6, OTUD1, SLC2A12, FUT3, TAB3, GTPBP2, CEBPD, CXCL8, LOC91450, AGFG1, KRT24, SLC39A2, FMO4, UBE2R2,
SMURF1, ZDHHC5, NATD1, SLC2A9, IFNL2, KRT80, MARK4, NBEAL1, C6, OFCC1, REEP3, MTMR3, LIMK2, HR, ITGAD, CREBRF, RHO, PKP1, UBXN6, FTH1, BICDL2, TINCR, CDH3, CELA1, FMO9P,
PER1, COX6B2, MNT, DIP2B, STAT4, LURAP1L, SPATA31F1, CSNK1G2-AS1, DMWD, STK3, ARTN, CTAGE11P, BBS12, GOLPH3L, THBD, NMD3, RIPK2, CAPN14, BCL9L, BTBD9, BCAM, NOX5, HDAC11, CALCOCO1, KRTAP4-1,
CBLC, LY6G6C, RB1CC1, CRNN, SERPINB2, ZNF707, PPP1R14C, TAB2, PSTPIP2, STAT3, MAP3K10, STX6, OR5V1, LOC100506388, LOC100506071, AKAP13, C10orf62, HYAL6P, TGM6, SERPINB1, COL6A6, KRT78, CCDC186, FOXN1, MAGEC3,
YTHDF3, TOR1AIP2, ZNF385A, NOD2, CCNL1, PLAU, ATP6V1G1, KRTAP3-1, UCN3, SIRPB2, TMEM277P, GRHL3, NR5A1, ZC3H12A, IFFO2, TMPRSS11D, ST3GAL3, LOC339568, CASP4, NLGN2, GIPC1, CCR8, CNOT12, SNCG, TNS4,
CDA

Low expression (737):
TYMS, CHEK1, PFAS, CIP2A, VMA21, MCM6, LRPPRC, MCM10, PREB, DTL, SRSF1, HJURP, CIT, PSMC3IP, CENPM, MND1, RPS27A, SRBD1, GEMIN6, ALYREF, NSL1, FOXM1, CENPK, CENPA, PARPBP,
MRPL11, HEATR3, MTR, PCNA, PARP1, RAD51, PNPT1, CKAP2L, RAD51AP1, MTHFD1, PSRC1, CHTOP, HSPA14, CDC6, MDC1, PCLAF, EXOSC2, ZNF367, RNASEH2A, RRM2, PAGR1, SNRPA, ESPL1, NUDT1, FANCD2,
SNRNP25, RFX7, CDCA5, HINT2, GINS2, DNMT1, SPC25, SRSF2, GMNN, NUF2, COXFA4, EIF2B4, MTIF2, DSCC1, CALM2, TIPIN, SRSF10, PRC1, CDC45, POLE2, POLA2, GEN1, CDC7, ATRAID, MCM5,
SMC6, UBR7, TRIP13, FBXO5, NCAPG, FANCL, ORC1, CDT1, MCM3, SRSF7, BIRC5, OR2L13, BRCA2, TTC27, ZNF670, SKA3, GLE1, VDAC3, ZNF136, NDUFB6, RFC2, OIP5, SGO1, CENPF, EML4,
HNRNPM, XPO1, CCNA2, PDHB, TCF19, GTSE1, PRR11, HNRNPR, UTP20, ADSL, SHCBP1, SNRPF, KNTC1, TICRR, CDK1, FANCA, OGG1, PRIM1, LMNB1, SF3B6, KCNN2, KIF22, SLC4A1AP, SNX17, KIF4A,
RFC5, RAD54L, RANBP1, KIF15, TMPO, DHRS13, ITGB3BP, RBM14, GINS4, PDXP, INO80E, NDUFS6, RPA3, ASF1B, HAUS1, CHCHD4, TADA3, ATG4C, FEN1, ATP5MF, CDCA8, HMGB2, FANCI, KIF23, C5orf34,
TAMM41, NCAPD2, ESCO2, NEK2, MKI67, SUPT7L, RNASEH2C, NCAPD3, VKORC1, CKLF, COX8A, RNF166, SS18L2, KPNA2, SIVA1, KIF2C, BOLA3, CDCA2, UBE2T, STRA13, NSD2, NDUFAF7, C12orf43, NUSAP1, NFATC3,
KIFC1, KIF14, NDC80, MED20, LAGE3, LSM5, LCLAT1, OST4, OSGEP, KIF11, NABP2, ADISSP, POP5, SKP2, UQCRC1, TUBA1B, GNL3L, DDX55, DDX1, NDUFV1, NDUFA6, TRIAP1, IGFLR1, GTF3C2, BUB1B,
PRPF19, NCAPH, PRPF31, NEIL3, U2AF1, CENPU, MAD2L1, PXMP2, PLK4, TOP2A, PRPF3, RRM1, HELLS, CMC1, CCNB2, BUB1, INCENP, TIMM10, PRIM2, LINC00314, SKA1, ASPM, CCDC18, ATP5PO, MRPL33,
DIAPH3, RACGAP1, SAPCD2, SPDL1, MAGOHB, TTK, CCNF, ATRIP, SLC30A6, TRAIP, TEDC2, POLA1, KCTD6, TACC3, DDX46, NCAPG2, DBF4, POC1A, NBAS, GPN1, ZC3HC1, GCDH, NDUFAF4, WDCP, BRCA1,
BLM, CDKN3, NPRL2, GON7, HMMR, ZWINT, VHL, PAQR8, SAC3D1, PHF14, BARD1, SLC35B4, SGO2, RECQL4, PBK, KHK, SPAG5, TMEM97, THOP1, RFC3, SNRPD1, CDCA3, SACK1D, CDC20, BRIP1,
TMEFF2, CENPI, AURKB, NUP37, SEPHS1, MPV17, MRPS14, DDX10, CEP131, CDK4, IGHV3-9, MRPS25, MCM2, PAXX, CENPH, ACAT1, AURKA, CEP55, NUDT6, ARHGAP11A, WDHD1, NUP62, MAK16, NSAP11, SAP30,
RBBP7, MTFR2, KIF18A, DDX51, MPHOSPH9, SRRT, DTYMK, ROMO1, LMNB2, MCM7, SMYD3, TMEM201, TRNT1, SKA2, DBI, SNRPC, SNF8, FAM216A, TMEM50B, HAUS7, RAD51D, HNRNPA1, SLC25A40, TOP2B, CCDC77,
TROAP, MSH2, ZWILCH, COMMD4, DDX39A, TAF5, DDIAS, VEGFB, NAT10, EID2, BABAM2, CCNE2, CYP20A1, TMEM126A, DDT, GINS1, DLGAP5, FH, USP1, TPX2, SRSF3, TSEN2, ELP6, TMEM38B, ERCC6L,
FDPS, LIG1, CENPW, TCP1, SDF2L1, MRPL24, MRPL16, KTI12, CCNB1, NDUFS3, CKS2, SPMIP6, SLF1, CAD, METTL21A, HOXA13, RAD1, THYN1, FBL, RPUSD3, MCM4, KIF20A, FANCG, LARS2, HSD17B10,
KNL1, PPIP5K2, ZNF260, ASB3, ILKAP, EZH2, SF3A3, NUP107, WRAP53, MSH6, MPP4, KMT5A, TEX14, CACYBP, RHNO1, ACAT2, SMIM7, DNAAF10, DSN1, CDC25C, SPCS1, NICN1, SLC5A6, H2AZ1, RMI1,
UBP1, NT5DC2, CENPL, DPY19L3, G6PC3, TRMT61B, CNOT10, TRAPPC2L, ZNF44, MELK, POLQ, TPRKB, TEX30, SPAST, SHQ1, NTHL1, EXOG, H4C3, NUP133, CEP152, PCM1, PRPS1, EXO1, PRPS2, SFPQ,
COX11, HAT1, TNFRSF8, COL22A1, C1QBP, POLE, CTU2, ZNF765, GTF3A, PIGF, SULT1A1, PDSS2, ORC6, C4orf46, COX7B, XTBD1, ODF2, CHCHD3, FANCB, MDH1, PES1, CDC25A, SMC2, ATAD5, RAD51C,
LOC81691, SMC4, CHAF1A, SNRNP70, ATM, TOR3A, PAICS, E2F7, ANKRD28, FANCM, CLN6, RNASEH2B, CENPS, TK1, SNRPB, DHODH, ZNF26, PHPT1, ZNF14, CENPE, UROS, RSAD1, ZNF536, WDR43, STIL,
LRRC45, HS2ST1, PHF19, KIR2DL3, LSM3, MIS18A, POMK, DEPDC1, MYBL2, DROSHA, FSAF1, ANP32A-IT1, MRPL1, POLR2G, TPP2, CEBPZ, RFC4, SSNA1, ANLN, DIS3L, RNF115, CENPO, ZNF83, VARS1, ZNF611,
B3GNT1, NAA40, SLC25A38, KHDRBS1, NUP85, LINC00515, ZNF567, FIRRM, ATIC, POLD1, FOXN2, PPDPFL, TFF3, BCL7C, ATPSCKMT, PRADC1, HPF1, AIFM1, CEP78, IPO5, CNOT7, ATAD3A, PHTF2, JADE1, RSPH4A,
MTRFR, GTPBP3, CCP110, BRAT1, THUMPD3, FOXRED1, BRK1, THADA, SSRP1, NME1, OXTR, APOM, CENPN, CPA2, LRR1, POLR3K, QARS, TAF9B, DNA2, LOC100506844, PARK7, ZNF700, URB2, NOL9, SOWAHA,
MTFR1L, UBE2C, HNRNPH3, PSIP1, ACYP1, SFXN2, PTTG3P, ZGRF1, RTEL1-TNFRSF6B, SLC25A20, WDR4, UTP14A, IL17D, ASH2L, HNRNPU, SHMT1, TRMT112, NEK4, CCT5, R3HCC1, TAF8, GPSM2, ATP5MC1, ANTKMT, POP7,
MPND, NDUFB8, TTC13, PAGE1, VBP1, TIMM50, TTI2, PASK, FBXO22, HAUS8, CCT2, XPC, CLPTM1L, WDR76, ZNF816, HSPBP1, PROKR2, PIGM, MRM2, MRPL51, EID2B, TFAM, SLC29A1, DCTPP1, ST6GALNAC4,
CCT4, ALG1, PPM1G, ALG8, VAMP1, SCLT1, CEP85, MRPS17, USP19, MTNAP1, RBM15B, MCM8, PGP, NASP, MYADM, ERI1, CCDC34, CGGBP1, LEAP2, TSHZ1, RPP14, UQCC4, SSR2, UPRT, DPYSL2,
ARL6IP4, KCNC3, TBC1D5, PTTG1, DHX57, FDFT1, LOC100505932, LOC100288637, MRPL53, FBXO11, TMEM160, GEMIN5, WDR70, DARS2, DIAPH2, LINC00330, ATAD2B, FTSJ3, BCS1L, GPAM, POLD2, PGK1, FARSB, RPIA, FXN,
UBAC1, SAAL1, ANKMY2, IFT172, GPAT4, DCK, CEP128, POLR2D, NUP35, DEPDC1B, H2AZ2, MRPL12, DHX34, NEMP1, USP13, HDAC4, TMEM209, SFXN1, PRMT6, TIMCC, SF3B5, L2HGDH, POP1, ZNF566, ICMT,
ZNF607, CBX5, ZNF573, HDHD5, EEF1AKMT2, FLVCR1, RBMX, LOC100287015, IMPDH2, RNASEH1, MRPL58, H2AX, HTATSF1, SVIP, GPATCH4, ARHGEF39, DPY19L1, IMMP1L, RNF157, ACTR1B, FGD5-AS1, GET1, PPM1L, NLE1, CKAP2,
KIAA0586, DMAC2, COX20, UTP18, TONSL, VRK1, ZNF559, SOFU1, CDK2, WRN, RASSF3, ZNF789, SLC16A4, ZNF850, TUBGCP5, CEP57L1, SF1, KRT77, HIRIP3, CCDC150, CDCA7, SUV39H2, HMGB3, ZNF383, QDPR,
ZNF708, YY2, TMEM258, COX18, SRM, SUB1, RAVER1, UBL7, MRTO4, CTAGE1, ANAPC11, RAD54B

Gene list: BICR56
cell line derived from upper_aerodigestive_tract (Cancer Cell Line Encyclopedia)
